GO term: conversion of methionyl-tRNA to N-formyl-methionyl-tRNA
Species: Homo sapiens
Database: Gene Ontology annotations
Description: The modification process that results in the conversion of methionine charged on a tRNA(fMet) to N-formyl-methionine-tRNA(fMet).
Identifier: GO:0071951
Parent terms: is a charged-tRNA amino acid modification
Aspect: biological process
Evidence codes: IBA biological aspect of ancestor; IDA direct assay; IEA electronic annotation

Genes annotated directly (1):
- MTFMT (mitochondrial methionyl-tRNA formyltransferase): involved in, IDA PMID:25288793; IEA; IBA
